Disease: intrahepatic cholangiocarcinoma
Species: Mus musculus
Database: Rat Genome Database disease ontology annotations
Description: A cholangiocarcinoma that arises from the intrahepatic bile duct epithelium in any site of the intrahepatic biliary tree.
Identifier: DOID:4928
Synonyms: intrahepatic bile duct carcinoma; peripheral cholangiocarcinoma
Parent terms: is a cholangiocarcinoma
Child terms with annotated genes: Klatskin's tumor (6)
Evidence codes: IAGP association of genotype and phenotype; IEP expression pattern; ISO sequence orthology

Genes annotated directly (30):
- Apc (APC, WNT signaling pathway regulator): ISO from ClinVar PMID:25741868
- Arid1a (AT-rich interaction domain 1A): disease progression, ISO PMID:27433094; ISO PMID:30849962 | exacerbates, ISO PMID:31665232
- Bap1 (Brca1 associated protein 1): disease progression, ISO PMID:27864835
- Becn1 (beclin 1, autophagy related): disease progression, ISO PMID:30849962
- Braf (B-Raf proto-oncogene, serine/threonine kinase): severity, IAGP PMID:24139215
- Fas (Fas cell surface death receptor): disease progression, ISO PMID:11003620
- Fasl (Fas ligand): severity, ISO PMID:11003620
- Foxp3 (forkhead box P3): ISO PMID:24291052
- Fut1 (fucosyltransferase 1): ISO PMID:34558839
- Fut2 (fucosyltransferase 2): ISO PMID:34558839
- Hsp90aa1 (heat shock protein 90, alpha (cytosolic), class A member 1): disease progression, ISO PMID:24796583
- Hsp90ab1 (heat shock protein 90 alpha (cytosolic), class B member 1): disease progression, ISO PMID:24796583
- Idh2 (isocitrate dehydrogenase 2 (NADP+), mitochondrial): IEP PMID:32463951 | disease progression, ISO PMID:22824796
- Kdm5c (lysine demethylase 5C): exacerbates, ISO PMID:32714863
- Kras (Kras proto-oncogene, GTPase): IAGP from MouseDO | disease progression, ISO PMID:24139215
- Lcn2 (lipocalin 2): ISO PMID:24939880 | treatment, ISO PMID:24939880
- Lrp1b (low density lipoprotein-related protein 1B): exacerbates, ISO PMID:33014052
- Magi1 (membrane associated guanylate kinase, WW and PDZ domain containing 1): disease progression, ISO PMID:30377796
- Mir152 (microRNA 152): ISO PMID:28921383
- Mir200b (microRNA 200b): ISO PMID:27685844
- Mir21a (microRNA 21a): ISO PMID:27685844
- Mir221 (microRNA 221): severity, ISO PMID:27685844
- Pbrm1 (polybromo 1): ISO PMID:27864835 | disease progression, ISO PMID:30377796
- Pten (phosphatase and tensin homolog): disease progression, ISO PMID:24796583
- Rnf43 (ring finger protein 43): exacerbates, ISO PMID:26980022
- Runx1 (runt related transcription factor 1): ISO PMID:31015363
- S100b (S100 protein, beta polypeptide, neural): disease progression, ISO PMID:30377796
- Smad4 (SMAD family member 4): ISO PMID:16917866 | disease progression, ISO PMID:23981608
- Tep1 (telomerase associated protein 1): ISO PMID:10498642
- Terc (telomerase RNA component): ISO PMID:10498642

Shown not to apply (1):
- Idh1 (isocitrate dehydrogenase 1 (NADP+), soluble): no association, ISO PMID:26245674

Further genes annotated to more specific terms (3):
Prex2 Kmt2c Gata6
